Organism: Homo sapiens
Source: miEAA, GO Annotations indirect mature

microRNAs (250):
hsa-let-7b-5p, hsa-miR-1-3p, hsa-miR-1-5p, hsa-miR-100-3p, hsa-miR-101-3p, hsa-miR-103a-3p, hsa-miR-107, hsa-miR-1205, hsa-miR-1206, hsa-miR-1227-3p, hsa-miR-1257, hsa-miR-1262, hsa-miR-1276, hsa-miR-1284, hsa-miR-1299, hsa-miR-1303, hsa-miR-1304-3p, hsa-miR-1305, hsa-miR-130a-3p, hsa-miR-132-3p, hsa-miR-133b, hsa-miR-134-5p, hsa-miR-137-3p, hsa-miR-139-5p, hsa-miR-140-5p,
hsa-miR-144-3p, hsa-miR-144-5p, hsa-miR-1468-3p, hsa-miR-148a-3p, hsa-miR-148a-5p, hsa-miR-152-3p, hsa-miR-152-5p, hsa-miR-155-5p, hsa-miR-15a-5p, hsa-miR-15b-5p, hsa-miR-16-5p, hsa-miR-181c-3p, hsa-miR-183-5p, hsa-miR-186-5p, hsa-miR-1909-3p, hsa-miR-192-5p, hsa-miR-195-3p, hsa-miR-195-5p, hsa-miR-196a-3p, hsa-miR-197-3p, hsa-miR-1976, hsa-miR-198, hsa-miR-199a-3p, hsa-miR-199b-3p, hsa-miR-203a-3p,
hsa-miR-205-3p, hsa-miR-205-5p, hsa-miR-206, hsa-miR-21-5p, hsa-miR-215-5p, hsa-miR-216a-5p, hsa-miR-217-5p, hsa-miR-218-5p, hsa-miR-222-5p, hsa-miR-2278, hsa-miR-23b-3p, hsa-miR-25-3p, hsa-miR-26b-3p, hsa-miR-26b-5p, hsa-miR-27a-3p, hsa-miR-27b-3p, hsa-miR-29a-5p, hsa-miR-302a-5p, hsa-miR-30a-5p, hsa-miR-31-5p, hsa-miR-3118, hsa-miR-3121-5p, hsa-miR-3122, hsa-miR-3124-3p, hsa-miR-3129-5p,
hsa-miR-3148, hsa-miR-3149, hsa-miR-3153, hsa-miR-3156-5p, hsa-miR-3185, hsa-miR-32-5p, hsa-miR-320a-3p, hsa-miR-335-5p, hsa-miR-340-5p, hsa-miR-34a-3p, hsa-miR-34a-5p, hsa-miR-34b-3p, hsa-miR-34b-5p, hsa-miR-34c-5p, hsa-miR-3529-3p, hsa-miR-3613-3p, hsa-miR-363-3p, hsa-miR-3654, hsa-miR-3667-3p, hsa-miR-367-3p, hsa-miR-3671, hsa-miR-3686, hsa-miR-3688-3p, hsa-miR-3690, hsa-miR-3691-3p,
hsa-miR-376a-3p, hsa-miR-376b-3p, hsa-miR-378a-3p, hsa-miR-378b, hsa-miR-378c, hsa-miR-378d, hsa-miR-378e, hsa-miR-378f, hsa-miR-378h, hsa-miR-378i, hsa-miR-3913-5p, hsa-miR-3920, hsa-miR-3925-3p, hsa-miR-3927-3p, hsa-miR-3935, hsa-miR-3978, hsa-miR-409-3p, hsa-miR-410-3p, hsa-miR-411-5p, hsa-miR-412-3p, hsa-miR-422a, hsa-miR-424-5p, hsa-miR-425-5p, hsa-miR-4254, hsa-miR-4270,
hsa-miR-4286, hsa-miR-4291, hsa-miR-4310, hsa-miR-433-3p, hsa-miR-4418, hsa-miR-4423-5p, hsa-miR-4438, hsa-miR-4441, hsa-miR-449a, hsa-miR-449b-5p, hsa-miR-449c-5p, hsa-miR-4506, hsa-miR-450a-1-3p, hsa-miR-451b, hsa-miR-4524a-5p, hsa-miR-4524b-5p, hsa-miR-455-5p, hsa-miR-4643, hsa-miR-4645-3p, hsa-miR-4645-5p, hsa-miR-4659a-3p, hsa-miR-4659b-3p, hsa-miR-466, hsa-miR-4668-5p, hsa-miR-4670-3p,
hsa-miR-4673, hsa-miR-4695-3p, hsa-miR-4701-3p, hsa-miR-4709-3p, hsa-miR-4714-3p, hsa-miR-4714-5p, hsa-miR-4715-3p, hsa-miR-4729, hsa-miR-4735-5p, hsa-miR-4772-3p, hsa-miR-4775, hsa-miR-4778-3p, hsa-miR-4789-3p, hsa-miR-495-3p, hsa-miR-496, hsa-miR-497-5p, hsa-miR-5002-3p, hsa-miR-5003-3p, hsa-miR-503-5p, hsa-miR-506-5p, hsa-miR-509-3-5p, hsa-miR-509-5p, hsa-miR-515-5p, hsa-miR-5197-5p, hsa-miR-519e-5p,
hsa-miR-545-3p, hsa-miR-545-5p, hsa-miR-548av-3p, hsa-miR-548c-3p, hsa-miR-548e-5p, hsa-miR-548g-3p, hsa-miR-548j-3p, hsa-miR-548p, hsa-miR-5584-3p, hsa-miR-5589-3p, hsa-miR-562, hsa-miR-5688, hsa-miR-5695, hsa-miR-5697, hsa-miR-577, hsa-miR-582-5p, hsa-miR-590-3p, hsa-miR-600, hsa-miR-607, hsa-miR-6074, hsa-miR-6124, hsa-miR-6128, hsa-miR-6132, hsa-miR-627-3p, hsa-miR-642a-5p,
hsa-miR-646, hsa-miR-6501-5p, hsa-miR-6504-3p, hsa-miR-6511b-5p, hsa-miR-6513-5p, hsa-miR-660-3p, hsa-miR-670-5p, hsa-miR-6722-3p, hsa-miR-6733-5p, hsa-miR-6734-3p, hsa-miR-6736-3p, hsa-miR-6736-5p, hsa-miR-6739-5p, hsa-miR-6740-3p, hsa-miR-6752-3p, hsa-miR-6754-3p, hsa-miR-6754-5p, hsa-miR-6787-3p, hsa-miR-6807-3p, hsa-miR-6807-5p, hsa-miR-6811-5p, hsa-miR-6831-5p, hsa-miR-6836-5p, hsa-miR-6837-3p, hsa-miR-6838-5p,
hsa-miR-6853-3p, hsa-miR-6868-3p, hsa-miR-6872-3p, hsa-miR-6875-3p, hsa-miR-6890-3p, hsa-miR-7-1-3p, hsa-miR-7-2-3p, hsa-miR-708-3p, hsa-miR-7109-3p, hsa-miR-7151-3p, hsa-miR-7157-5p, hsa-miR-744-3p, hsa-miR-7515, hsa-miR-759, hsa-miR-766-3p, hsa-miR-802, hsa-miR-8055, hsa-miR-8077, hsa-miR-875-3p, hsa-miR-887-5p, hsa-miR-892c-5p, hsa-miR-92a-3p, hsa-miR-92b-3p, hsa-miR-936, hsa-miR-942-5p

microRNA set: positive regulation of endothelial cell chemotaxis (GO:2001028)
